# Dmrta1

Organism: Mus musculus
Source: miEAA, miRTarBase mature

microRNAs (7):
mmu-miR-466d-5p mmu-miR-760-3p mmu-miR-3963 mmu-miR-466l-5p mmu-miR-466k mmu-miR-466i-5p mmu-miR-669h-5p
